Organism: Mus musculus (genes given as human orthologs)
Source: Harmonizome dataset ENCODE Histone Modification Site Profiles
Set type: histone modification site profile
Association: gene-histone modification site profile associations by modification of histone near gene in cell line
Measurement: histone DNA-binding by ChIP-seq

Genes (1971):
A4GALT, AADACL4, AARS1, ABCA13, ABCB9, ABCD1, ABCG2, ABHD15, ABTB2, ACBD4, ACMSD, ACSL4, ACTA1, ACTBL2, ACTG1, ACTL6B, ADAD1, ADAM19, ADAM22, ADAMTS5, ADAP2, ADCY5, ADD2, ADGRA2, ADGRB2,
ADGRF2P, ADGRF3, ADGRF4, ADGRV1, ADK, ADM, ADNP2, ADORA2B, ADPRS, ADRA1A, ADRA1D, ADRA2A, ADRA2B, ADRA2C, ADRB1, AFF2, AGO4, AIRN, AJAP1, AJM1, AJUBA, AKAIN1, AKIP1, ALDH1A2, ALDH1L2,
ALDH5A1, ALG13, ALK, ALKAL2, ALOX12, ALPL, ALX1, ALX3, AMDHD2, AMIGO2, AMMECR1, AMOTL2, ANAPC4, ANK1, ANK3, ANKFN1, ANKRD13B, ANKRD33, ANKRD33B, ANKRD34A, ANKRD34B, ANKRD36, ANKRD55, ANKRD6, ANKRD63,
ANKRD9, ANO10, ANO5, AP1B1, AP1S2, AP3M1, AP3M2, AP5Z1, APLN, APLP1, APOL2, APOO, AR, AREG, ARHGAP26, ARHGAP27, ARHGAP29, ARHGAP6, ARHGEF15, ARHGEF17, ARID3C, ARL4C, ARL9, ARSJ, ARTN,
ARVCF, ARX, ASAP2, ASB18, ASCL2, ASCL4, ASCL5, ASIC1, ASIC4, ASPNAT, ATE1, ATF3, ATN1, ATOH1, ATOH7, ATP11C, ATP2B3, ATP5MC2, ATP8B1, ATP9A, ATRX, ATXN7L1, AURKC, AVPR1A, AZIN2,
B3GALT1, B3GAT1, B4GALNT1, B4GALNT2, B4GALNT3, B4GALNT4, B4GALT5, BAHCC1, BAIAP2L1, BARHL1, BARHL2, BARX1, BCAP31, BCAR3, BCAS1, BCCIP, BCL2, BCL2L11, BCL3, BCL6, BCLAF3, BCOR, BCORL1, BCR, BEAN1,
BEND6, BEST1, BEX1, BEX2, BEX3, BEX4, BGLAP, BICC1, BICDL1, BICRA, BIK, BLVRB, BMAL1, BMI1, BMP1, BMP2, BMP8A, BMP8B, BMPR1B, BOLA1, BOLL, BRAT1, BRCC3, BRDT, BRSK2,
BSN, BSPRY, BTBD18, BTNL2, C11orf16, C11orf96, C12orf56, C14orf93, C16orf95, C1QL1, C1QL2, C1QL3, C1QL4, C1QTNF4, C20orf96, C2CD4D, C2orf72, C3orf80, C5orf15, C8B, CA11, CA14, CA4, CA7, CABP7,
CACNA1A, CACNA1B, CACNA1G, CACNA1S, CACNA2D2, CACNB3, CACNG1, CADM1, CADM2, CADM3, CADM4, CALN1, CAMK1D, CAMK2N1, CAMK2N2, CAPN10, CAPZA3, CARD10, CARD14, CARTPT, CASK, CASKIN1, CATSPERG, CATSPERZ, CAVIN1,
CBLN1, CBR3, CBS, CBX7, CCDC102A, CCDC112, CCDC178, CCDC184, CCDC185, CCDC57, CCDC7, CCDC85C, CCDC9, CCDC92, CCER1, CCL21, CCL27, CCND1, CCND2, CCNO, CCR10, CD14, CD302, CD40, CD59,
CD63, CD70, CDC14B, CDC23, CDC40, CDC42EP1, CDC50B, CDK14, CDK5R2, CDKL5, CDKN1C, CDKN2A, CDR1, CDR2L, CDV3, CDX2, CEACAM3, CEACAM5, CELSR1, CELSR2, CELSR3, CEP164, CEP76, CES5A, CFAP184,
CFAP77, CGAS, CGNL1, CH25H, CHCHD2, CHD3, CHIA, CHIC1, CHODL, CHRD, CHRM4, CHRNA5, CHST2, CHST7, CIART, CITED1, CKAP4, CKB, CLCA4, CLCF1, CLCN4, CLDN16, CLDN17, CLDN18, CLDN3,
CLDN5, CLDN6, CLDN7, CLDN8, CLEC11A, CLEC4C, CLGN, CLIC6, CLMB, CLSTN1, CNIH3, CNKSR2, CNN1, CNN2, CNTFR, CNTN1, CNTN6, CNTNAP1, CNTNAP4, COCH, COL14A1, COL18A1, COL19A1, COL23A1, COL6A5,
COL8A2, COL9A1, COLGALT2, COMP, CORO2A, CORO6, COX8C, CPEB1, CPLX4, CPNE2, CPNE7, CRABP2, CREG2, CRLF1, CRMP1, CRTAP, CRYBG1, CRYBG3, CSHL1, CSRP2, CSTA, CSTF2, CTAG2, CTCFL, CTHRC1,
CTIF, CTSF, CUEDC1, CX3CL1, CXCL16, CXCR4, CXXC5, CYBA, CYBRD1, CYGB, CYP11B2, CYP1B1, CYP21A2, CYP26A1, CYP27B1, CYP3A5, CYP46A1, CYS1, CYSTM1, DACT1, DAPK3, DAZL, DBN1, DBX1, DBX2,
DCAF12L1, DCAF12L2, DCBLD2, DCHS1, DDN, DDO, DDX19B, DDX24, DDX25, DDX4, DDX43, DEFA3, DEFB129, DEFB4A, DENND5B, DGKA, DGKE, DGKK, DHX40, DIO3, DIO3OS, DISC1, DLG3, DLG5, DLGAP2,
DLGAP3, DLK2, DLL1, DLL4, DLX1, DLX4, DLX6, DMC1, DMP1, DMRT2, DMRTC2, DMTN, DNAAF6, DNAH8, DNAJB3P, DNM3, DOC2A, DOCK3, DOCK4, DOCK6, DPF1, DPYSL5, DRD4, DRGX, DSP,
DTD2, DTX4, DUOX2, DUOXA2, DUSP14, DUSP4, DUSP5, DUSP6, DUSP8, DUSP9, DZIP1, EBF1, EBF2, EBF3, EBF4, EDA, EDC3, EEF1AKMT3, EEF2, EEIG1, EFCAB6, EFCC1, EFEMP2, EFNA1, EFNB1,
EFNB2, EFS, EGLN3, EGR1, EGR2, EGR3, EGR4, EIF1AX, EIF5A2, ELAVL3, ELF2, ELFN1, ELMO1, ELOB, ELOVL4, EMD, EMID1, EML2, EN1, EN2, ENAH, ENO2, EOMES, EPAS1, EPB41L1,
EPB41L4A, EPB41L4B, EPCAM, EPHA7, EPHA8, EPHB3, EPHX4, EPN2, EPOP, ERAS, ERBB2, ERBB3, ERCC6L, EREG, ERRFI1, ESAM, ESRP1, ESRP2, ESX1, ETV2, ETV4, EVA1B, EVA1C, EXOC7, EXOSC3,
F11, F2RL1, F8A1, FAAH, FABP3, FAM110D, FAM120C, FAM131A, FAM131B, FAM135B, FAM163A, FAM170A, FAM171A2, FAM174C, FAM184A, FAM222A, FAM43A, FAM89A, FAT3, FAT4, FBLL1, FBN1, FBXL16, FBXL19, FBXO2,
FBXO32, FBXO44, FBXO46, FCN1, FES, FEZF1, FGD1, FGD4, FGF11, FGF13, FGF16, FGF17, FGF18, FGF19, FGF2, FGF3, FGF4, FGF8, FGF9, FGFR3, FGFR4, FGR, FHL1, FHOD1, FIBCD1,
FIBIN, FIGNL2, FJX1, FKBP5, FLI1, FLJ22184, FLNA, FLNC, FLT1, FLT3, FLT4, FMNL3, FMR1, FMR1NB, FNBP4, FNDC10, FNDC5, FOS, FOSL1, FOXB1, FOXB2, FOXC1, FOXC2, FOXD1, FOXD2,
FOXD3, FOXD4, FOXE1, FOXE3, FOXF1, FOXI3, FOXJ1, FOXL2, FOXL3-OT1, FOXO1, FOXO4, FOXO6, FOXRED2, FRAS1, FRMD3, FRMD5, FRZB, FSCN1, FSHR, FTHL17, FTMT, FUT9, FZD1, FZD2, FZD3,
FZD4, FZD9, G6PD, GAB1, GABBR1, GAD2, GALNT4, GALNT6, GALR3, GANAB, GAS1, GAS6, GATA2, GATA3, GATA4, GATA6, GBX1, GBX2, GCAT, GCGR, GCHFR, GCNT4, GDF11, GDF6, GFRA4,
GGN, GIPC2, GIPC3, GIPR, GJC1, GJD3, GK, GK2, GK5, GKAP1, GLB1L3, GLI1, GLIS1, GLIS2, GLIS3, GLS2, GLT1D1, GM2A, GML, GNAL, GNAO1, GP1BB, GP5, GPAT3, GPC2,
GPC3, GPC4, GPM6B, GPR135, GPR137C, GPR158, GPR176, GPR25, GPR37, GPR4, GPR50, GPR6, GPR88, GPRIN1, GRAMD4, GRB10, GRID1, GRIK1, GRIK4, GRIN1, GRM1, GRM8, GSC, GSC2, GSPT2,
GSX2, GUCA1B, GUCY2C, GUCY2EP, H1-0, H1-7, H2AC1, H2AX, H2BC1, H2BC27P, H2BW2, HAND1, HAP1, HAPLN2, HAPLN4, HAS3, HBZ, HCCS, HCFC1, HCN2, HCRTR1, HCRTR2, HDAC7, HDDC3, HDGFL1,
HDGFL3, HEATR5A, HEATR6, HECTD2, HENMT1, HES1, HES2, HES5, HES7, HEY1, HEY2, HHEX, HIC1, HIVEP2, HIVEP3, HLA-A, HLF, HLX, HMGA2, HMGB3, HMX1, HMX2, HMX3, HNF1B, HNRNPA1L2,
HOATZ, HOXA2, HOXA4, HOXA5, HOXA7, HOXA9, HOXC10, HOXC11, HOXC12, HOXC6, HOXC9, HOXD1, HOXD10, HOXD12, HOXD13, HOXD8, HOXD9, HPCAL1, HPCAL4, HPF1, HS3ST3B1, HS3ST6, HS6ST2, HS6ST3, HSBP1,
HSD11B2, HSD17B1, HSD17B2, HSF4, HSF5, HSFY2, HSPA1A, HSPA1B, HSPA1L, HSPA2, HSPB1, HTATSF1, HTR1F, HTR2C, HTR7, HUNK, HUWE1, HYKK, ICA1, ICA1L, ICAM1, ID2, ID3, ID4, IDH3G,
IER5L, IFI16, IFI44, IFITM10, IFNAR1, IFNLR1, IFT46, IFT80, IGDCC3, IGDCC4, IGF2, IGF2-AS, IGF2BP2, IGF2R, IGFBP4, IGFBP6, IGFBP7, IGFL3, IHH, IKZF3, IKZF4, IL11, IL16, IL17D, IL36A,
IL6R, IMPACT, INA, INAVA, INSM1, INSM2, INTS6L, IRAK3, IRF2BPL, IRF5, IRS1, IRS4, IRX3, IRX5, ISL2, ITGA1, ITGA3, ITGB5, ITM2C, ITPRIPL2, IZUMO2, JADE1, JAG1, JAG2, JAM3,
JDP2, JPH1, JUN, KBTBD13, KBTBD6, KBTBD7, KCNA3, KCNA7, KCNAB3, KCNB1, KCNB2, KCNC1, KCNC2, KCNC4, KCND1, KCNE5, KCNF1, KCNG3, KCNH3, KCNH4, KCNJ4, KCNK12, KCNK13, KCNK18, KCNK4,
KCNMB4, KCNQ1OT1, KCNQ4, KCNV1, KCNV2, KCTD17, KDELR3, KDM3B, KDR, KIAA0513, KIAA1549L, KIF1A, KIF1B, KIF26B, KIF2B, KIF3A, KIF4A, KISS1R, KLF12, KLF14, KLF2, KLF4, KLHL34, KLK12, KLKB1,
KLRB1, KLRG2, KPLCE, KREMEN2, KRT23, KRT31, KRT32, KRT33A, KRT34, KRT39, KRTAP1-3, KRTAP1-5, KRTAP11-1, KRTAP12-1, KRTAP12-2, KRTAP13-2, KRTAP17-1, KRTAP19-5, KRTAP21-1, KRTAP22-2, KRTAP24-1, KRTAP26-1, KRTAP4-3, KRTAP4-6, KRTAP4-7,
KRTAP4-8, KRTAP4-9, KRTAP6-1, KRTAP6-2, KRTAP8-1, KRTAP9-3, L1CAM, LANCL3, LARGE1, LAS1L, LBX1, LBX2, LCE3D, LCE3E, LDLRAD4, LDOC1, LEMD1, LFNG, LGSN, LHCGR, LHFPL2, LHX1, LHX2, LHX6, LHX8,
LIN28A, LIN7B, LINGO3, LIPG, LMO1, LMO3, LMO7, LMTK3, LMX1B, LOC100129520, LOC100130301, LOC100506944, LOC101928761, LOC102723903, LOC389895, LONRF3, LORICRIN, LOX, LPGAT1, LRATD1, LRG1, LRIG1, LRP2, LRP4, LRRC10B,
LRRC26, LRRC30, LRRC39, LRRC4, LRRC73, LRRC75B, LTB4R2, LTBP2, LTBP3, LTK, LURAP1, LUZP4, LVRN, LY6G6C, LYPD4, LYPD6B, LYSMD1, M1AP, MAB21L1, MAB21L2, MACC1, MACF1, MAEL, MAFA, MAFB,
MAGEA2, MAGEA5P, MAGEA8, MAGEB16, MAGEB17, MAGEB4, MAGED1, MAGEL2, MAGI3, MAL2, MAML2, MAMLD1, MAN1C1, MANEAL, MAP3K15, MAP6, MAP7D2, MAPK11, MAPK13, MAPK4, MAPK8IP1, MAPRE3, MARCHF9, MARVELD1, MAST1,
MAST3, MATCAP1, MB, MBNL3, MCAM, MCIDAS, MCMBP, MCTS2, MCUB, MDGA1, MDGA2, MECP2, MEG3, MEGF11, MEGF6, MEI1, MEIOC, MEOX2, MEPCE, METRNL, METTL1, METTL2A, MEX3B, MFAP1, MFAP3L,
MFSD2A, MGAT3, MICAL3, MICU2, MID1IP1, MIF, MIGA2, MIIP, MIR1199, MIR1247, MIR127, MIR154, MIR196B, MIR326, MIR34C, MIR369, MIR377, MIR409, MIR410, MIR412, MIR431, MIR433, MIR466, MIR488, MIR495,
MIR496, MIR541, MIR598, MIR708, MIR876, MIR9-1, MIR9-3, MIR92B, MIXL1, MKRN2, MKRN3, MKX, MMP11, MMP14, MMP15, MMP17, MMP23B, MMP24, MMP28, MMS19, MN1, MNX1, MOB1A, MORC4, MOS,
MPIG6B, MRC2, MRM1, MROH5, MSL3, MTCL1, MTCL2, MTCP1, MTRF1L, MUC1, MYCN, MYEF2, MYF5, MYF6, MYO10, MYO5A, MYO5B, MYPOP, MYRIP, N4BP3, NAA10, NAA11, NAB2, NACAD, NACC2,
NAGS, NALF1, NALF2, NBEA, NBEAL2, NBL1, NCMAP, NCOA1, NCOA3, NDN, NDNF, NDUFA1, NDUFA6, NDUFB11, NEB, NECTIN3, NEFH, NEFM, NEUROD2, NEUROG2, NEXMIF, NFATC1, NFATC4, NFE2L3, NFIC,
NFIL3, NGFR, NHS, NHSL2, NHSL3, NKX1-2, NKX2-1, NKX2-3, NKX2-4, NKX2-5, NKX2-8, NKX3-1, NKX6-1, NKX6-2, NLGN2, NLRP2, NLRP4, NLRP5, NLRP6, NLRX1, NNAT, NODAL, NOG, NOL3, NONO,
NOS1, NOTUM, NPAS1, NPHP3, NPNT, NPR1, NPR2, NPTX1, NPTX2, NPTXR, NPY5R, NR0B1, NR1H2, NR2F6, NR6A1, NRBP2, NRG2, NRG3, NRIP3, NRK, NRTN, NRXN3, NSD1, NT5C2, NTF4,
NTN1, NTN4, NUAK2, NUCB1, NUDT10, NUDT11, NUP62CL, NWD2, NXF2, NXPH1, OASL, OBSCN, OCLN, OFCC1, OGFOD3, OGT, OLFM2, OLFM4, OLIG2, ONECUT1, ONECUT2, OPHN1, OPLAH, OPRD1, OR10A2,
OR10G4, OR10G7, OR10G9, OR10H1, OR10J3, OR10J5, OR10P1, OR10Q1, OR10S1, OR10W1, OR13C8, OR1A1, OR1B1, OR1D2, OR1L6, OR1N1, OR1N2, OR2A12, OR2A5, OR2D3, OR2T1, OR2Z1, OR3A1, OR3A3, OR4D6,
OR51B4, OR52B2, OR52E4, OR52E8, OR52J3, OR52K2, OR52L1, OR52N1, OR52N4, OR56A3, OR56A4, OR56A5, OR56B1, OR5D16, OR5H6, OR5K4, OR6B1, OR6C2, OR7A5, OR9K2, ORAI2, OSBPL10, OSBPL6, OSMR, OSR2,
OTOP1, OTP, OTUD1, OTUD5, OTUD6A, OTX1, OTX2-AS1, OVOL1, OVOL2, OXGR1, PABPC1, PABPN1L, PACSIN1, PACSIN3, PAIP1, PALD1, PAQR4, PAQR9, PARP12, PARP16, PATE3, PAX1, PAX3, PAX9, PAXBP1,
PCARE, PCBP2, PCBP3, PCDH1, PCDH12, PCDH15, PCDH19, PCDH7, PCDH8, PCDHA1, PCDHA10, PCDHA12, PCDHA6, PCDHA7, PCDHA8, PCDHA9, PCDHAC1, PCDHAC2, PCDHB1, PCDHB10, PCDHB11, PCDHB12, PCDHB13, PCDHB14, PCDHB16,
PCDHB17P, PCDHB18P, PCDHB19P, PCDHB2, PCDHB3, PCDHB4, PCDHB5, PCDHB6, PCDHB7, PCDHB8, PCDHGA1, PCDHGA10, PCDHGA11, PCDHGA12, PCDHGA3, PCDHGA4, PCDHGA5, PCDHGA6, PCDHGA7, PCDHGA8, PCDHGA9, PCDHGB1, PCDHGB2, PCDHGB3, PCDHGB4,
PCDHGB5, PCDHGB6, PCDHGC3, PCED1B, PCGF2, PCP4L1, PCSK4, PDCD7, PDE10A, PDE1A, PDE4A, PDE4DIP, PDE8A, PDGFA, PDGFB, PDHA2, PDK3, PDLIM4, PDZD11, PDZD4, PDZRN4, PEG10, PEG3, PFN2, PGBD5,
PGRMC1, PHF21B, PHF6, PHF8, PHLDA1, PHLDA2, PHLDB1, PHRF1, PHYHIP, PHYHIPL, PIANP, PIGZ, PIK3C2A, PIK3C2B, PIK3IP1, PIM2, PINK1, PITPNM1, PITX3, PIWIL1, PJA1, PKIB, PKP1, PLAGL1, PLCD3,
PLCE1, PLCXD3, PLCZ1, PLD5, PLEC, PLEKHA2, PLEKHD1, PLEKHG3, PLEKHG4, PLEKHO1, PLK3, PLK5, PLLP, PLPPR5, PLTP, PLXNA4, PLXNB1, PLXNB2, PLXNC1, PLXND1, PM20D2, PMAIP1, PNCK, PNLIP, PNLIPRP2,
PNMA2, PNMA8B, PNPLA1, PODN, PODXL2, POGK, POM121L12, POM121L2, PORCN, POU3F1, POU3F2, POU3F3, POU3F4, POU4F2, POU4F3, POU6F1, PPARG, PPM1H, PPM1J, PPM1N, PPP1R18, PPP1R1B, PPP1R36, PPP1R3F, PPP1R3G,
PPP2R5A, PPP4R4, PRAF2, PRAMEF17, PRAMEF6, PRDM12, PRDM13, PRDM14, PRDM16, PREX2, PRKCE, PRKG1, PRKG2, PRKX, PROB1, PROP1, PRPH, PRPS1, PRPSAP1, PRR18, PRR22, PRR23A, PRRT1, PRSS12, PSMD14,
PSMG2, PSTPIP2, PTCH2, PTCHD1, PTCHD3, PTGER3, PTMS, PTPDC1, PTPN21, PTPRF, PTPRM, PTPRN, PTPRS, PTPRU, PUDP, PURA, PUS3, PXDC1, PYCR2, PYY, R3HDM4, RAB11FIP3, RAB15, RAB20, RAB31,
RAB33A, RAB34, RAB39A, RAB9A, RABEP2, RABIF, RAC3, RADIL, RAI2, RAMP2, RAP1GAP, RAP2A, RAP2C, RAPGEF3, RARA, RARG, RASD1, RASEF, RASGRP2, RASIP1, RASL10A, RASL11A, RASSF10, RASSF5, RAX,
RBBP7, RBM10, RBM15, RBM20, RBM3, RBM38, RBM46, RBMXL2, RBP3, RBPMS, RBPMS2, RCVRN, REEP6, REG3A, REG3G, REXO2, RFLNA, RFX4, RGL1, RGL3, RGMB, RGS7BP, RGS9BP, RHBDF1, RHOU,
RHPN2, RIBC1, RILPL1, RIMKLB, RIMS2, RLIM, RNASE2, RND1, RNF135, RNF141, RNF148, RNF157, RNF215, RNF220, RPH3AL, RPL10, RPL10L, RPL36A, RPL39L, RPP25, RPS4X, RPS4Y2, RPS6KA1, RPS6KA3, RRN3,
RSPO1, RTBDN, RTL3, RTL5, RTL6, RTN4R, RTN4RL1, RTN4RL2, RUNDC3A, RUNX1T1, RUNX2, RUSC1, RYR3, SACK1F, SALL2, SALL3, SAMD4A, SARM1, SATL1, SBF2, SCARF2, SCG3, SCLY, SCN5A, SCNM1,
SCP2D1, SCRT1, SCRT2, SDC3, SDHAF3, SDK1, SEC14L1, SEC14L2, SELENON, SEMA4C, SEMA6A, SEMA6C, SEMA7A, SEPTIN10, SEPTIN14, SERINC2, SERP2, SERPINA1, SERPINA3, SERPINA5, SERPINA6, SEZ6, SFMBT2, SFRP1, SGCB,
SGCE, SGMS2, SGSM1, SH3BP5, SH3KBP1, SH3PXD2A, SHC3, SHC4, SHD, SHE, SHISA3, SHISA7, SHISA8, SHISA9, SHOX2, SHROOM1, SHROOM2, SIDT1, SIM1, SIM2, SIRT5, SIX1, SIX3, SIX4, SKI,
SKIDA1, SLC10A4, SLC15A5, SLC16A11, SLC16A2, SLC16A7, SLC18A3, SLC1A6, SLC22A13, SLC24A3, SLC25A19, SLC25A2, SLC25A31, SLC25A5, SLC26A10P, SLC26A4, SLC27A2, SLC29A4, SLC2A13, SLC30A2, SLC30A3, SLC32A1, SLC35D3, SLC35E4, SLC35F1,
SLC35G2, SLC38A4, SLC44A1, SLC44A5, SLC4A11, SLC4A8, SLC5A5, SLC6A4, SLC6A8, SLC7A8, SLC8B1, SLC9A5, SLCO6A1, SLIT2, SMAD6, SMAD7, SMAGP, SMARCA5, SMARCD3, SMC1A, SMC4, SMIM10L2A, SMOC2, SMPDL3B, SMS,
SMURF1, SNAI3, SNAP91, SNORA70, SNORD37, SNTB2, SNURF, SOBP, SOCS1, SOCS2, SOD2, SOHLH2, SOWAHA, SOWAHC, SOWAHD, SOX11, SOX2, SOX21, SOX3, SOX30, SOX4, SOX6, SOX7, SOX8, SP7,
SP9, SPACA1, SPAG11B, SPATA22, SPEM2, SPIC, SPIN4, SPINK6, SPINT1, SPMIP4, SPOCK2, SPOP, SPRY1, SPSB1, SPTBN2, SPTBN4, SRGAP1, SRMS, SRRM4, SRRT, SRY, SSPN, SSR4, SSTR1, SSX2IP,
SSX9P, ST14, ST6GAL2, ST6GALNAC1, STAC, STAC2, STAG2, STAG3, STK33, STK39, STMN3, STPG2, STX3, SULT2A1, SUMO3, SUPT3H, SYAP1, SYCE3, SYCP1, SYCP2, SYCP3, SYN1, SYNDIG1, SYNE2, SYNGR3,
SYPL2, SYT1, SYT2, SYT7, TAB3, TACO1, TACR3, TADA2B, TAF7L, TAF9B, TAFA5, TANC1, TAPBP, TAS2R1, TASOR, TBCE, TBKBP1, TBL1X, TBR1, TBX15, TBX18, TBX2, TBX4, TCF15, TCF7,
TCF7L1, TCFL5, TCL1A, TCP11, TDRD5, TDRKH, TDRP, TEKT2, TEKT5, TENM2, TENM3, TESC, TEX11, TEX13B, TFAP2C, TFAP2E, THPO, TIAM2, TIMM10, TKTL2, TLCD2, TLX3, TMC2, TMCC3, TMCO5B,
TMEFF2, TMEM117, TMEM119, TMEM121, TMEM121B, TMEM132C, TMEM132D, TMEM132E, TMEM150A, TMEM151A, TMEM151B, TMEM158, TMEM163, TMEM164, TMEM174, TMEM185B, TMEM200B, TMEM221, TMEM229A, TMEM243, TMEM248, TMEM270, TMEM74B, TMEM79, TMPRSS12,
TMSB4X, TMTC1, TNFSF10, TNRC18, TNXB, TOLLIP, TOM1L1, TP73, TPBG, TPBGL, TPM1, TPM2, TRANK1, TRHDE, TRIL, TRIM14, TRIM17, TRIM44, TRIM47, TRIM52, TRIM56, TRIM62, TRIM67, TRIM7, TRIM9,
TRIML2, TRNP1, TRPC3, TSC22D1, TSC22D3, TSKU, TSPAN17, TSSC4, TTBK1, TTC14, TTC34, TTC9B, TUBA3E, TUBB2B, TUBB4B, TUBB6, TULP1, TULP2, TWIST1, TXNDC16, TYRO3, UBE2Q2, UBQLN2, UBTD1, UCN,
UFC1, UIMC1, UNC13B, UNC13C, UROS, USP26, USP27X, USP28, USP29, USP35, USP44, USP51, USP9X, UTF1, VAMP3, VANGL1, VASH2, VAV2, VGF, VIM, VMA21, VSX2, VWA5B2, WASF1, WASF3,
WBP2NL, WDR13, WFIKKN2, WNK2, WNT1, WNT10B, WNT2B, WNT3, WNT3A, WNT6, WNT8A, WNT9A, WT1, XIST, XK, XKR4, XKR6, YBX2, YES1, YIPF6, YLPM1, ZAR1, ZBTB10, ZBTB16, ZBTB22,
ZBTB40, ZBTB42, ZBTB8B, ZCCHC14, ZCCHC18, ZCCHC3, ZCWPW1, ZFAND2A, ZFP42, ZFX, ZFYVE28, ZHX2, ZIC2, ZIC3, ZIC5, ZIM3, ZMYM6, ZMYND15, ZNF143, ZNF180, ZNF277, ZNF280C, ZNF423, ZNF442, ZNF471,
ZNF503, ZNF518A, ZNF524, ZNF616, ZNF664, ZNF703, ZNF711, ZNF768, ZNF773, ZNF799, ZNF804A, ZNRF4, ZPBP2, ZRANB2, ZRSR2, ZRSR2P1, ZSWIM5, ZSWIM6, ZXDA, ZXDB, ZYG11A

Gene set: H3K9me3_erythroblast_mm9_2
